MET (Homo sapiens): relations recorded in curated interaction databases

MET interacts with ABL2 (IntAct/BioGRID) [PMID 24728074]; ACOX3 (BioGRID) [PMID 36736316]; AGO2 (IntAct) [PMID 27117758]; APP (IntAct/BioGRID) [PMID 35384245]; ARF4 (IntAct/BioGRID) [PMID 35384245]; ARL6IP6 (BioGRID) [PMID 33961781]; ASIC4 (BioGRID) [PMID 33961781]; ATF2 (BIND) [PMID 15546613]; ATP5F1C (IntAct/BioGRID) [PMID 35384245]; BAG1 (HPRD) [PMID 8947043]; BANF1 (IntAct/BioGRID) [PMID 35384245]; BCAR3 (IntAct/BioGRID) [PMID 24728074]; BLK (IntAct/BioGRID) [PMID 24728074]; BRICD5 (BioGRID) [PMID 33961781]; BTK (IntAct/BioGRID) [PMID 24728074]; BTNL2 (BioGRID) [PMID 33961781]; C11orf52 (BioGRID) [PMID 34079125]; C1orf54 (BioGRID) [PMID 33961781]; CALM1 (BioGRID) [PMID 35384245]; CALM2 (IntAct/BioGRID) [PMID 35384245]; CALM3 (BioGRID) [PMID 35384245]; CALR (IntAct/BioGRID) [PMID 35384245]; CALU (IntAct/BioGRID) [PMID 35384245]; CANX (IntAct/BioGRID) [PMID 35384245, 36736316]; CASP3 (IntAct/BioGRID/HPRD) [PMID 15542841, 25241761].
MET interacts with CAV1 (BioGRID) [PMID 35114998]; CBL (BIND/IntAct/BioGRID/HPRD) [PMID 11894096, 15123609, 16397241, 17533376, 18273061, 19433454 and 6 more]; CBLC (BioGRID) [PMID 22888118]; CCL2 (IntAct) [PMID 35405500]; CCL22 (BioGRID) [PMID 33961781]; CCND2 (BioGRID) [PMID 28205554]; CCR2 (IntAct) [PMID 35405500]; CD44 (IntAct/BioGRID) [PMID 22897854, 28205554]; CDC37 (IntAct/BioGRID) [PMID 35384245]; CDH1 (BioGRID) [PMID 11254878]; CDH2 (IntAct/BioGRID) [PMID 35384245]; CDK4 (BioGRID) [PMID 28205554]; CDK6 (BioGRID) [PMID 28205554]; CDKN2B (BioGRID) [PMID 28205554]; CEACAM21 (IntAct/BioGRID) [PMID 26186194, 28514442, 33961781]; CLEC4D (BioGRID) [PMID 34709727]; CLGN (BioGRID) [PMID 33961781]; CNBP (IntAct/BioGRID) [PMID 35384245]; CNR1 (HPRD) [PMID 11894096]; CPD (IntAct/BioGRID) [PMID 35384245]; CRK (IntAct/BioGRID) [PMID 24728074, 24828152]; CRLF2 (BioGRID) [PMID 33961781]; CTNNA1 (IntAct/BioGRID) [PMID 35384245]; CTNNB1 (IntAct/BioGRID/HPRD) [PMID 11254878, 11929826, 35384245]; CTTN (HPRD) [PMID 11439336].
MET interacts with DAPK3 (HPRD) [PMID 15546961]; DCN (BioGRID) [PMID 19433454]; DNAJA3 (IntAct/BioGRID/HPRD) [PMID 15546961, 21242965, 35384245]; DNAJB11 (IntAct/BioGRID) [PMID 35384245]; DNAJC3 (IntAct/BioGRID) [PMID 35384245]; DNAJC5 (BioGRID) [PMID 33957083]; DPP4 (BioGRID) [PMID 34709727]; DSC3 (IntAct/BioGRID) [PMID 35384245]; E2F1 (BIND) [PMID 11799067]; E2F4 (BIND) [PMID 11799067, 15525513, 15782160]; ECI2 (IntAct/BioGRID) [PMID 35384245]; EGFR (IntAct/DIP/BioGRID/HPRD) [PMID 10722725, 20624308, 21918175, 23866081, 24189400, 24362532 and 2 more]; EMD (IntAct/BioGRID) [PMID 35384245]; EPHA2 (BioGRID) [PMID 28205554]; ERBB2 (DIP/BioGRID) [PMID 25326665, 30898150]; ERBB3 (IntAct/DIP/BioGRID) [PMID 21918175, 25326665]; FAR1 (IntAct/BioGRID) [PMID 35384245]; FAS (HPRD) [PMID 15911745]; FAT1 (IntAct/BioGRID) [PMID 35384245]; FBXO2 (BioGRID) [PMID 33961781]; FBXO6 (BioGRID) [PMID 22268729, 32409323]; FES (IntAct/BioGRID) [PMID 24728074]; FGD5 (BioGRID) [PMID 33762435]; FGFR1 (BioGRID) [PMID 35384245]; FGFR4 (BioGRID) [PMID 28205554].
MET interacts with FGR (IntAct/BioGRID) [PMID 24728074]; FLI1 (BIND) [PMID 15735734]; FZR1 (BioGRID) [PMID 28205554]; GAB1 (BIND/IntAct/BioGRID/HPRD) [PMID 9242692, 10871282, 10913131, 10995442, 11894096]; GAB2 (BioGRID) [PMID 10871282]; GCM1 (BIND) [PMID 15864327]; GGA3 (BioGRID) [PMID 21664574]; GJA1 (BioGRID) [PMID 34079125]; GLA (IntAct/BioGRID) [PMID 35384245]; GLIS2 (BioGRID) [PMID 28205554]; GLMN (BioGRID/HPRD) [PMID 11571281]; GLUD1 (IntAct/BioGRID) [PMID 35384245]; GNB1 (IntAct/BioGRID) [PMID 35384245]; GNG12 (BioGRID) [PMID 22939629]; GPI (IntAct/BioGRID) [PMID 35384245]; GPIHBP1 (BioGRID) [PMID 33961781]; GRB14 (IntAct/BioGRID) [PMID 24728074]; GRB2 (BIND/IntAct/BioGRID/HPRD) [PMID 8662889, 9660480, 10871282, 11063574, 11439336, 19433454 and 1 more]; GRB7 (IntAct/BioGRID) [PMID 24728074, 34718347]; GSK3B (BioGRID) [PMID 30711629]; HADHA (IntAct/BioGRID) [PMID 35384245]; HCK (IntAct/BioGRID) [PMID 24728074]; HGF (BIND/IntAct/DIP/BioGRID/HPRD) [PMID 1655405, 1846706, 8380735, 15161915, 15167892, 16537482 and 7 more]; HGFAC (DIP) [PMID 9537587]; HGS (BioGRID/HPRD) [PMID 8380735, 24828152].
MET interacts with HLA-A (IntAct/BioGRID) [PMID 35384245]; HLA-C (IntAct/BioGRID) [PMID 35384245]; HRAS (IntAct/BioGRID) [PMID 30639242, 34591642]; HSD17B12 (IntAct/BioGRID) [PMID 35384245]; HSH2D (IntAct/BioGRID) [PMID 24728074]; HSP90AA1 (BioGRID) [PMID 21325980, 26517842]; HSP90AB1 (BioGRID) [PMID 26517842]; HSPA1A (BioGRID) [PMID 35384245]; HSPA1B (BioGRID) [PMID 35384245]; HSPA4 (BioGRID) [PMID 21325980]; HSPA5 (IntAct/BioGRID) [PMID 35384245]; HSPA7 (BioGRID) [PMID 35384245]; HYOU1 (IntAct/BioGRID) [PMID 35384245]; IGF1R (IntAct/BioGRID) [PMID 35384245]; IGF2R (IntAct/BioGRID) [PMID 35384245]; INPP5D (BIND/HPRD) [PMID 15735664]; INPPL1 (BIND/IntAct/BioGRID/HPRD) [PMID 15735664, 19713535, 24728074]; INSR (IntAct/BioGRID) [PMID 35384245]; ITGAV (BioGRID) [PMID 28973887]; ITGB1 (BioGRID) [PMID 28973887]; ITGB4 (HPRD) [PMID 11733063, 14602071]; ITK (IntAct/BioGRID) [PMID 24728074]; ITM2B (IntAct/BioGRID) [PMID 35384245]; JUN (BIND) [PMID 15546613]; KDELR2 (BioGRID) [PMID 28205554].
MET interacts with KDR (IntAct) [PMID 22789536]; KMT2A (BIND) [PMID 15960974]; KRAS (BioGRID) [PMID 34079125]; LAMP1 (IntAct/BioGRID) [PMID 29568061]; LAPTM4B (IntAct) [PMID 25594178]; LATS2 (BioGRID) [PMID 28205554]; LCK (IntAct/BioGRID) [PMID 24728074]; LGALS1 (BioGRID) [PMID 33961781, 36736316]; LGALS3BP (IntAct/BioGRID) [PMID 35384245]; LGALS9 (IntAct/BioGRID) [PMID 26186194, 28514442, 33961781]; LONP1 (IntAct/BioGRID) [PMID 35384245]; LRIG1 (IntAct/BioGRID) [PMID 17178829, 24828152]; LY86 (BioGRID) [PMID 33961781]; LYN (IntAct/BioGRID) [PMID 24728074, 34079125]; MAP2K3 (BioGRID) [PMID 28205554]; MAP2K5 (BioGRID) [PMID 28205554]; MAPK1 (IntAct) [PMID 34591642]; MARCHF1 (BioGRID) [PMID 33961781]; MATK (IntAct/BioGRID) [PMID 24728074]; MNDA (IntAct) [PMID 32814053]; MUC1 (IntAct) [PMID 22962849]; MUC20 (HPRD) [PMID 15314156]; MYC (BioGRID) [PMID 28205554]; NCK1 (IntAct/BioGRID) [PMID 24728074]; NCK2 (IntAct/BioGRID) [PMID 24728074].
MET interacts with NCR3LG1 (IntAct/BioGRID) [PMID 35384245]; NDUFA4 (IntAct/BioGRID) [PMID 35384245]; NF2 (BioGRID) [PMID 28205554]; NFU1 (BioGRID) [PMID 36736316]; NRSN1 (BioGRID) [PMID 33961781]; NTPCR (IntAct/BioGRID) [PMID 35384245]; NTRK3 (IntAct/BioGRID) [PMID 35384245]; NUP210 (IntAct/BioGRID) [PMID 35384245]; P4HA1 (IntAct/BioGRID) [PMID 35384245]; PABPN1 (IntAct/BioGRID) [PMID 35384245]; PASK (IntAct) [PMID 21418524]; PCBD2 (HPRD) [PMID 15546961]; PCBP1 (IntAct/BioGRID) [PMID 26186194, 28514442, 33961781]; PCDH7 (IntAct/BioGRID) [PMID 35384245]; PDGFRB (IntAct/BioGRID) [PMID 35384245]; PDIA4 (IntAct/BioGRID) [PMID 35384245]; PFKP (IntAct/BioGRID) [PMID 35384245]; PIK3R1 (BIND/IntAct/BioGRID/HPRD) [PMID 7513258, 15735664, 24728074]; PIK3R2 (IntAct/BioGRID) [PMID 24728074]; PIK3R3 (IntAct/BioGRID) [PMID 24728074]; PKM (IntAct) [PMID 24606918]; PLCG1 (IntAct/BioGRID/HPRD) [PMID 7513258, 24728074]; PLCG2 (IntAct/BioGRID) [PMID 24728074]; PLXNB1 (IntAct/HPRD) [PMID 12198496, 15184888, 22404908]; PLXNB2 (IntAct) [PMID 15184888].
MET interacts with PLXNB3 (IntAct) [PMID 15184888]; POLR2A (BIND) [PMID 15899964]; PREX1 (IntAct) [PMID 33061433]; PTGES3 (IntAct/BioGRID) [PMID 35384245]; PTK6 (IntAct/BioGRID) [PMID 24728074]; PTK7 (IntAct/BioGRID) [PMID 35384245]; PTPN1 (IntAct) [PMID 16537444, 18579758, 22789536]; PTPN11 (IntAct/BioGRID/HPRD) [PMID 8662733, 18579758, 24728074]; PTPN12 (IntAct) [PMID 19167335]; PTPN3 (IntAct) [PMID 19167335]; PTPRB (IntAct/HPRD) [PMID 16101282]; PTPRC (IntAct) [PMID 19167335]; PTPRG (IntAct) [PMID 19167335]; PTPRJ (IntAct/HPRD) [PMID 12370829, 12475979, 19167335]; PTPRK (IntAct) [PMID 19167335]; PTPRO (IntAct/BioGRID) [PMID 19167335, 28330616]; RAC1 (BioGRID) [PMID 31871319]; RAF1 (BioGRID) [PMID 28205554]; RANBP10 (BioGRID/HPRD) [PMID 14684163]; RANBP9 (IntAct/BioGRID/HPRD) [PMID 12147692]; RASA1 (IntAct/BioGRID) [PMID 24728074]; RASSF1 (BioGRID) [PMID 28205554]; RBL2 (BIND) [PMID 15525513]; RCN1 (IntAct/BioGRID) [PMID 35384245]; RHOC (BioGRID) [PMID 31871319].
MET interacts with RHOH (BioGRID) [PMID 31871319]; RHOJ (BioGRID) [PMID 31871319]; RHOU (BioGRID) [PMID 31871319]; RRM2B (IntAct/BioGRID) [PMID 35384245]; RYK (BioGRID) [PMID 33961781]; S100A8 (IntAct/BioGRID) [PMID 35384245]; SCGB1D1 (IntAct/BioGRID) [PMID 28514442, 33961781]; SCO2 (IntAct/BioGRID) [PMID 35384245]; SCRIB (IntAct) [PMID 24550280]; SDF2L1 (IntAct/BioGRID) [PMID 35384245]; SEC61A1 (IntAct/BioGRID) [PMID 35384245]; SFN (BioGRID) [PMID 29880877]; SFTPC (BioGRID) [PMID 33961781]; SH2B1 (IntAct/BioGRID) [PMID 24728074]; SH2B2 (IntAct/BioGRID) [PMID 24728074]; SH2B3 (IntAct/BioGRID) [PMID 24728074]; SH2D1A (IntAct/BioGRID) [PMID 24728074]; SH2D1B (IntAct/BioGRID) [PMID 24728074]; SH2D2A (IntAct/BioGRID) [PMID 24728074]; SH2D3C (IntAct/BioGRID) [PMID 24728074]; SH3BP2 (IntAct/BioGRID) [PMID 24728074]; SH3KBP1 (BioGRID) [PMID 11894096, 35831314]; SHB (IntAct/BioGRID) [PMID 24728074]; SHC1 (IntAct/BioGRID/HPRD) [PMID 7731718, 9660480, 24728074]; SHC2 (IntAct/BioGRID) [PMID 24728074].
MET interacts with SHC3 (IntAct/BioGRID) [PMID 24728074]; SHC4 (IntAct/BioGRID) [PMID 24728074]; SHD (IntAct/BioGRID) [PMID 24728074]; SIM2 (BIND) [PMID 11782478]; SLA2 (IntAct/BioGRID) [PMID 24728074]; SLC25A3 (IntAct/BioGRID) [PMID 35384245]; SLURP1 (BioGRID) [PMID 33961781]; SMC1A (HPRD) [PMID 15546961]; SNAPIN (HPRD) [PMID 15546961]; SNX2 (HPRD) [PMID 15546961]; SOCS1 (IntAct/BioGRID) [PMID 24728074, 25728680]; SOCS2 (IntAct/BioGRID) [PMID 24728074]; SOCS3 (IntAct/BioGRID) [PMID 24728074]; SOCS5 (IntAct/BioGRID) [PMID 24728074]; SOCS6 (IntAct/BioGRID) [PMID 24728074]; SOS1 (BioGRID) [PMID 9660480]; SPSB1 (BioGRID/HPRD) [PMID 15713673]; SPSB2 (BioGRID) [PMID 15713673]; SPSB3 (BioGRID) [PMID 15713673]; SPSB4 (BioGRID) [PMID 15713673]; SRC (IntAct/BioGRID/HPRD) [PMID 9837958, 20624308, 24034250, 24728074, 35405500]; SSR1 (IntAct/BioGRID) [PMID 35384245]; ST14 (BioGRID) [PMID 33961781]; STAP1 (IntAct/BioGRID) [PMID 24728074]; STAT3 (BioGRID/HPRD) [PMID 9440692].
MET interacts with STK11 (BioGRID) [PMID 28205554]; STUB1 (BioGRID) [PMID 21325980]; SUZ12 (BIND) [PMID 15225548]; SYK (IntAct/BioGRID) [PMID 24728074]; TAF1 (BIND) [PMID 15899964]; TEC (IntAct/BioGRID) [PMID 24728074]; TERT (BioGRID) [PMID 28205554]; TFRC (IntAct/BioGRID) [PMID 35384245]; TGOLN2 (BioGRID) [PMID 35696571]; TMEM106B (BioGRID) [PMID 33545068]; TMPRSS11B (BioGRID) [PMID 34709727]; TMPRSS2 (BioGRID) [PMID 34709727]; TMPRSS4 (BioGRID) [PMID 34709727]; TNS1 (IntAct/BioGRID) [PMID 24728074]; TNS2 (IntAct/BioGRID) [PMID 24728074]; TNS3 (IntAct/BioGRID) [PMID 24728074]; TNS4 (IntAct/BioGRID) [PMID 24728074]; TP53 (BioGRID) [PMID 28205554]; TRIM23 (BioGRID) [PMID 35844135]; TRIM67 (BioGRID) [PMID 36215168]; TXK (IntAct/BioGRID) [PMID 24728074]; TYRO3 (IntAct/BioGRID) [PMID 35384245]; UBR4 (IntAct/BioGRID) [PMID 35384245]; VAV1 (HPRD) [PMID 15546961]; VAV2 (IntAct/BioGRID) [PMID 24728074].
MET interacts with VAV3 (IntAct/BioGRID) [PMID 24728074]; VIRMA (BioGRID) [PMID 29507755]; WDR17 (IntAct/BioGRID) [PMID 35384245]; YES1 (IntAct/BioGRID) [PMID 24728074]; YWHAZ (IntAct) [PMID 17353931]; ZAP70 (IntAct/BioGRID) [PMID 24728074]; ZNRF3 (BioGRID) [PMID 34590584].
MET is in a complex with CBL (CORUM) [PMID 11894096]; HGF (CORUM) [PMID 15161915]; ITGB4 (CORUM) [PMID 23212923]; S1PR1 (CORUM) [PMID 23212923]; SH3GL3 (CORUM) [PMID 11894096]; SH3KBP1 (CORUM) [PMID 11894096].